Gene list: macular degeneration
Species: Homo sapiens
Database: Harmonizome dataset GWASdb SNP-Phenotype Associations
Description: A retinal degeneration characterized by gradual deterioration of light-sensing cells in the tissues at the back of the eye; symptoms include vision loss. (Human Disease Ontology, DOID_4448)
Link: http://jjwanglab.org/gwasdb/gwasdb2/gwasdb2/go_trait/HP:0000608
Set type: phenotype
Association: gene-phenotype associations by manual GWAS curation
Measurement: genetic association by data aggregation from genome-wide association and other genetic association studies

Genes (208):
CFH ARMS2 SKIC2 CFHR4 HTRA1 C3 CFB KCNT2 CFHR1 PLEKHA1 C2 APOC1 CFHR5 CETP SYN3 F13B ASPM ZBTB41 COL8A1 CFHR3 SLC16A8 NOTCH4 TGFBR1 CFHR2 CRB1
MCUB RAD51B NELFE BTBD16 TNXB ADAMTS9-AS2 WHR1 REST COL10A1 B3GLCT EGFL8 RNF5 AGPAT1 PLA2G12A TOMM40 ABCA1 GPR152 MAP2 ADD3 NECTIN2 RREB1 TNFRSF10A LOC284395 SCN4A EHMT2
LY6G6F PTGES3 CNKSR2 FBXO15 SNTG1 ANKRD45 TYR BTBD2 SNHG32 DAZAP1 YY1AP1 ADCYAP1R1 EPB41L4A CAP2 CAPN7 OBSCN SET MSN METTL16 RIMS3 FRAT2 ELP2 NFIB FILIP1L OSBPL6
CLIC5 SKA1 DOK5 GLI3 PRKAG3 SNORD48 CTNNA2 TOMM34 GJA8 SLC27A2 FSTL5 ARL15 MYO16 MTA1 INHBC SLC9C2 SCGB2A2 APBB1IP SLC24A5 KLHL20 AIP VAV2 CHCT1 DARS2 MAP3K19
NAPEPLD SAPCD1 ROBO1 NAA30 ADAMTS17 CNTNAP4 NDST3 ADCY2 UNC13C ABCA4 MSH5 TRMT13 LIPC ANTXR1 DCC SLC35A3 TNS1 ANKRD16 PLCB1 DAOA-AS1 RNF125 CLUL1 AIF1 IGFBP7 GRID2
KLF12 YOD1 LY6G5C AGL RRP1 FSIP1 NKAIN3 KIF21B TNFRSF10A-DT PADI1 MAP2K1 POLR2B TNFRSF13B NALF1 FAM177B GART RMDN2 CSMD1 OR1Q1 AKAP12 ABL1 SLC14A2 PRKN NCAM2 AOAH
ATP6V0A4 PAK5 PFKFB2 DXO DIS3L TEX9 AKAP13 TCF7 OPCML GFOD1 MCC TNIP2 WDPCP KIAA1549L ACP3 LARGE1 LAMP5 PADI4 ITPR1 SLC6A5 PROM1 ZW10 PTPRN2 MBTPS1 RYBP
GRAMD2B TSPEAR ETV6 USP28 ADAM12 TANC1 NXN PTPRT VIT LRRK1 KCNIP1 SPOCK1 TNR FAM193A DCDC2 ANKRD12 ETV1 PRELID2 CACNA2D1 TACC2 ITGAE PAPPA2 LOC100288798 ATXN1 ARL6IP5
ZNF516 RIN3 SV2C FAM171A1 KDM4B AGPAT2 KCNJ6 FER1L6-AS1
